NEDD8 transferase activity (GO:0019788)
Homo sapiens, miEAA, GO Annotations indirect mature

microRNAs (54):
- hsa-let-7b-5p
- hsa-let-7c-5p
- hsa-miR-106b-5p
- hsa-miR-1225-3p
- hsa-miR-1233-3p
- hsa-miR-129-2-3p
- hsa-miR-129-5p
- hsa-miR-155-5p
- hsa-miR-17-5p
- hsa-miR-188-3p
- hsa-miR-194-5p
- hsa-miR-20a-5p
- hsa-miR-20b-5p
- hsa-miR-2276-5p
- hsa-miR-3122
- hsa-miR-3136-5p
- hsa-miR-320e
- hsa-miR-331-3p
- hsa-miR-335-5p
- hsa-miR-3689d
- hsa-miR-383-3p
- hsa-miR-3913-5p
- hsa-miR-3922-5p
- hsa-miR-4439
- hsa-miR-450a-1-3p
- hsa-miR-450b-3p
- hsa-miR-4513
- hsa-miR-455-3p
- hsa-miR-5089-5p
- hsa-miR-5187-3p
- hsa-miR-5187-5p
- hsa-miR-519d-3p
- hsa-miR-541-5p
- hsa-miR-6134
- hsa-miR-615-3p
- hsa-miR-629-5p
- hsa-miR-642a-5p
- hsa-miR-6513-5p
- hsa-miR-6516-5p
- hsa-miR-656-5p
- hsa-miR-665
- hsa-miR-6728-5p
- hsa-miR-6840-3p
- hsa-miR-6851-5p
- hsa-miR-6855-3p
- hsa-miR-6857-3p
- hsa-miR-6875-3p
- hsa-miR-6892-3p
- hsa-miR-769-3p
- hsa-miR-7977
- hsa-miR-876-3p
- hsa-miR-887-5p
- hsa-miR-92a-3p
- hsa-miR-93-5p
